Set: GAB1 signalosome
Species: Homo sapiens
Database: Enrichr library BioPlanet 2019
Set type: genes taking part in a curated pathway
Resource: https://tripod.nih.gov/bioplanet/

Genes (39):
- GSK3A (glycogen synthase kinase 3 alpha)
- CDKN1B (cyclin dependent kinase inhibitor 1B)
- GAB1 (GRB2 associated binding protein 1)
- AKT3 (AKT serine/threonine kinase 3)
- BAD (BCL2 associated agonist of cell death)
- MTOR (mechanistic target of rapamycin kinase)
- TRIB3 (tribbles pseudokinase 3)
- TSC2 (TSC complex subunit 2)
- EGF (epidermal growth factor)
- FOXO1 (forkhead box O1)
- MAPKAP1 (MAPK associated protein 1)
- CREB1 (cAMP responsive element binding protein 1)
- PIK3CA (phosphatidylinositol-4,5-bisphosphate 3-kinase catalytic subunit alpha)
- CASP9 (caspase 9)
- PXN (paxillin)
- FOXO3 (forkhead box O3)
- MLST8 (MTOR associated protein MLST8)
- PDPK1 (3-phosphoinositide dependent protein kinase 1)
- MDM2 (MDM2 proto-oncogene)
- GSK3B (glycogen synthase kinase 3 beta)
- PAG1 (phosphoprotein membrane anchor with glycosphingolipid microdomains 1)
- RPS6KB2 (ribosomal protein S6 kinase B2)
- RICTOR (RPTOR independent companion of MTOR complex 2)
- AKT1 (AKT serine/threonine kinase 1)
- FOXO4 (forkhead box O4)
- PTEN (phosphatase and tensin homolog)
- PHLPP1 (PH domain and leucine rich repeat protein phosphatase 1)
- EGFR (epidermal growth factor receptor)
- THEM4 (thioesterase superfamily member 4)
- CSK (C-terminal Src kinase)
- CDKN1A (cyclin dependent kinase inhibitor 1A)
- AKT2 (AKT serine/threonine kinase 2)
- NR4A1 (nuclear receptor subfamily 4 group A member 1)
- GRB2 (growth factor receptor bound protein 2)
- SRC (SRC proto-oncogene, non-receptor tyrosine kinase)
- PIK3R1 (phosphoinositide-3-kinase regulatory subunit 1)
- AKT1S1 (AKT1 substrate 1)
- PTPN11 (protein tyrosine phosphatase non-receptor type 11)
- CHUK (component of inhibitor of nuclear factor kappa B kinase complex)
